Phenotype: abolished protein aggregate center formation
Species: Schizosaccharomyces pombe
Database: PomBase single-locus phenotype annotations
Description: A cellular process phenotype observed in the vegetative growth phase of the life cycle in which protein aggregate center formation does not occur. Protein aggregate centers are composed of chaperones and misfolded proteins, and are reversibly formed in the nucleus and cytosol to shield thermosensitive proteins from degradation until conditions allow disaggregation and refolding.
Identifier: FYPO:0007300
Synonyms: abolished PAC formation; abolished protein aggregate center formation during vegetative growth; abolished protein aggregate centre formation; protein aggregate center formation abolished
Parent terms: is a abnormal protein aggregate center formation
Child terms with annotated genes: abolished nucleolar ring formation (1)

Genes whose perturbation gives this phenotype (1):
- mas5 (DNAJ domain-containing protein Mas5): mas5delta (deletion, microscopy) PMID:32075773; mas5delta (deletion, microscopy) PMID:33225241
